Brain - Caudate (Basal Ganglia) Female 50-59
Homo sapiens, Enrichr library GTEx Tissues V8 2023

Set type: genes expressed above or below average in a tissue or tissue sample
Resource: https://gtexportal.org/home/

Up-regulated or higher (100):
GAREM2, DDAH1, HTR6, LRRN1, RGS14, PTPRZ1, PPP3CA, RIC8B, PPP1R1B, CACNG4, CYP46A1, HHIPL1, SPEF1, NCAN, MLC1, SLC25A23, SYNDIG1L, CRB2, GPR143, RESP18, FBXL16, DGKB, POU3F4, ETNPPL, CABLES1,
NTRK2, SCN4B, PDE10A, C1QTNF4, SIX3, RGS9, PCP4, ADCYAP1R1, AQP4, METRN, LRTM2, SLC1A2, SLC25A18, DRD1, CSAG1, LYPD1, GPR75, RLBP1, NR2E1, SLCO1C1, ONECUT2, AMBN, PSD2, CHAT, HEPACAM,
GRM3, NTSR2, VAX1, RASD2, ANO3, ALDH7A1, HS3ST5, GNG7, GABRA4, MT3, CERS1, STON2, ANKRD34B, KCNH4, NGEF, TUBB2B, CST3, CTXN1, CPE, SP9, RGS20, SLC35D3, ATP1B2, CHI3L1, GPR88,
ACSBG1, GABRA2, MAPK4, LGI1, EFR3B, KCTD17, CDH20, SFXN5, NPAS3, GPC5, LRRC10B, CORT, GPR37L1, LIX1, PDE1B, TAC1, GABRG1, BAALC, HPCA, SLC1A3, FAM171A1, PTPN5, NDP, ARPP19, TTYH1
